# regulation of potassium ion export across plasma membrane

Organism: Rattus norvegicus
Source: Gene Ontology annotations
Aspect: biological process
Evidence codes: IDA direct assay; IEA electronic annotation; ISO sequence orthology

Any process that modulates the frequency, rate or extent of potassium ion export across the plasma membrane.

Genes annotated directly (4):
- Dlg1 (discs large MAGUK scaffold protein 1): involved in, ISO
- Kcnip2 (potassium voltage-gated channel interacting protein 2): involved in, IEA; ISO
- Wnk4 (WNK lysine deficient protein kinase 4): involved in, IEA; ISO
- Cav1 (caveolin 1): involved in, IDA PMID:20624795

Further genes annotated to more specific terms (9):
Kcne3, Nedd4, Nppa, Nedd4l, Wwp2, Kcne5, Kcnh2, Mir21, Ano6

Identifier: GO:1903764
Parent terms: is a regulation of potassium ion transmembrane transport
Regulates: regulates potassium ion export across plasma membrane
Child terms with annotated genes: negative regulation of potassium ion export across plasma membrane (6); positive regulation of potassium ion export across plasma membrane (4)
